# positive regulation of signaling

Organism: Danio rerio
Source: Gene Ontology annotations
Aspect: biological process
Further genes annotated only to more specific terms: 333
Evidence codes: IEA electronic annotation

Any process that activates, maintains or increases the frequency, rate or extent of a signaling process.

Genes annotated directly (2):
- erbb4a (erb-b2 receptor tyrosine kinase 4a): involved in, IEA
- htr6 (5-hydroxytryptamine receptor 6): involved in, IEA

Identifier: GO:0023056
Synonyms: positive regulation of signalling process
Parent terms: is a regulation of signaling; is a positive regulation of biological process
Regulates: positively regulates signaling
Child terms with annotated genes: positive regulation of receptor recycling (1); positive regulation of signal transduction (303); positive regulation of hormone secretion (12); positive regulation of synaptic transmission (16); positive regulation of Wnt protein secretion (1)
